Organism: Homo sapiens
Source: miEAA, miRWalk Pathways mature

microRNAs (111):
hsa-miR-455-3p hsa-miR-92b-5p hsa-miR-331-3p hsa-miR-125a-5p hsa-miR-148b-3p hsa-miR-196b-5p hsa-miR-193b-3p hsa-miR-877-5p hsa-miR-19b-3p hsa-miR-7-5p hsa-miR-1307-3p hsa-miR-183-5p hsa-miR-19b-1-5p hsa-miR-17-5p hsa-let-7c-5p hsa-miR-29a-3p hsa-miR-27a-3p hsa-miR-141-3p hsa-miR-16-5p hsa-miR-192-5p hsa-miR-30a-5p hsa-miR-96-5p hsa-miR-18a-3p hsa-miR-26a-5p hsa-miR-10b-5p
hsa-miR-33b-5p hsa-miR-26b-5p hsa-miR-484 hsa-miR-99b-5p hsa-miR-877-3p hsa-miR-320b hsa-miR-34a-5p hsa-let-7a-5p hsa-miR-769-5p hsa-miR-222-3p hsa-miR-31-5p hsa-miR-423-5p hsa-miR-19a-3p hsa-miR-326 hsa-miR-633 hsa-miR-32-5p hsa-miR-335-5p hsa-mir-31 hsa-miR-186-5p hsa-miR-100-5p hsa-miR-320a-3p hsa-miR-204-5p hsa-miR-194-5p hsa-miR-9-3p hsa-miR-221-3p
hsa-miR-652-3p hsa-miR-155-5p hsa-miR-24-3p hsa-miR-99a-5p hsa-miR-92a-3p hsa-miR-15b-5p hsa-miR-324-3p hsa-miR-340-5p hsa-miR-99b-3p hsa-miR-644a hsa-miR-1296-5p hsa-let-7e-5p hsa-miR-30c-5p hsa-miR-940 hsa-miR-25-3p hsa-miR-361-5p hsa-miR-22-3p hsa-miR-98-5p hsa-miR-215-5p hsa-miR-196a-5p hsa-miR-93-3p hsa-miR-142-3p hsa-miR-1229-3p hsa-miR-28-5p hsa-miR-1301-3p
hsa-let-7d-5p hsa-miR-1295a hsa-miR-197-3p hsa-let-7b-5p hsa-miR-615-3p hsa-miR-1-3p hsa-miR-1227-3p hsa-miR-124-3p hsa-miR-3176 hsa-let-7f-5p hsa-miR-10a-5p hsa-miR-935 hsa-miR-423-3p hsa-miR-133a-3p hsa-miR-744-5p hsa-miR-342-3p hsa-miR-1303 hsa-miR-375-3p hsa-miR-203a-3p hsa-miR-769-3p hsa-miR-21-5p hsa-miR-1226-3p hsa-miR-378a-3p hsa-miR-590-3p hsa-miR-365a-3p
hsa-miR-125b-5p hsa-miR-93-5p hsa-miR-671-5p hsa-miR-296-3p hsa-miR-145-5p hsa-miR-182-5p hsa-miR-149-5p hsa-miR-1180-3p hsa-miR-9-5p hsa-miR-103a-3p hsa-miR-324-5p

microRNA set: hsa05414 Dilated cardiomyopathy
